gamma-tubulin complex
Danio rerio, Gene Ontology annotations

A multiprotein complex composed of gamma-tubulin and other non-tubulin proteins. Gamma-tubulin complexes are localized to microtubule organizing centers, and play an important role in the nucleation of microtubules. The number and complexity of non-tubulin proteins associated with these complexes varies between species.

Identifier: GO:0000930
Parent terms: is a protein-containing complex; part of microtubule organizing center
Child terms with annotated genes: gamma-tubulin ring complex (2)
Aspect: cellular component
Evidence codes: IBA biological aspect of ancestor

Genes annotated directly (2):
- tubgcp3 (tubulin gamma complex component 3): part of, IBA
- bloc1s2 (biogenesis of lysosomal organelles complex 1 subunit 2): part of, IBA

Further genes annotated to more specific terms (2):
mzt2b mzt1
